# ZNF331

Organism: Homo sapiens
Source: Harmonizome dataset Pathway Commons Protein-Protein Interactions
Set type: interacting protein
Association: protein-protein associations from low-throughput or high-throughput protein-protein interaction data
Measurement: association by data aggregation

zinc finger protein 331. This gene encodes a zinc finger protein containing a KRAB (Kruppel-associated box) domain found in transcriptional repressors. A pseudogene of this gene is located on chromosome 17. Multiple alternatively spliced variants, encoding the same protein, have been identified. [provided by RefSeq, Dec 2011] (NCBI Entrez Gene Database, 55422)

Genes (29):
- C1QBP (complement C1q binding protein)
- C8orf33 (chromosome 8 open reading frame 33)
- CALU (calumenin)
- DDB1 (damage specific DNA binding protein 1)
- FHL2 (four and a half LIM domains 2)
- HNF1A (HNF1 homeobox A)
- HNF4A (hepatocyte nuclear factor 4 alpha)
- IPO8 (importin 8)
- MAPK6 (mitogen-activated protein kinase 6)
- NR4A1 (nuclear receptor subfamily 4 group A member 1)
- NRF1 (nuclear respiratory factor 1)
- POGK (pogo transposable element derived with KRAB domain)
- PTK2 (protein tyrosine kinase 2)
- RBAK (RB associated KRAB zinc finger)
- RCN1 (reticulocalbin 1)
- RCN2 (reticulocalbin 2)
- SURF2 (surfeit 2)
- TRIM28 (tripartite motif containing 28)
- UBC (ubiquitin C)
- ZFP1 (ZFP1 zinc finger protein)
- ZNF124 (zinc finger protein 124)
- ZNF212 (zinc finger protein 212)
- ZNF250 (zinc finger protein 250)
- ZNF324 (zinc finger protein 324)
- ZNF408 (zinc finger protein 408)
- ZNF460 (zinc finger protein 460)
- ZNF552 (zinc finger protein 552)
- ZNF566 (zinc finger protein 566)
- ZNF8 (zinc finger protein 8)

Link: http://www.ncbi.nlm.nih.gov/gene/55422
